Organism: Danio rerio
Source: FishEnrichr library GO Biological Process 2018
Set type: genes annotated to a Gene Ontology biological process

Genes (43):
- bmp2b (bone morphogenetic protein 2b)
- ndr1 (nodal-related 1)
- pak6b (p21 protein (Cdc42/Rac)-activated kinase 6b)
- tgfb2 (transforming growth factor, beta 2)
- mstnb (myostatin b)
- ppp2r5ca (protein phosphatase 2, regulatory subunit B', gamma a)
- bmp6 (bone morphogenetic protein 6)
- fyna (FYN proto-oncogene, Src family tyrosine kinase a)
- LOC100332902
- pak2a (p21 protein (Cdc42/Rac)-activated kinase 2a)
- tgfb3 (transforming growth factor, beta 3)
- cnn2 (calponin 2)
- si:dkey-8e10
- lft1 (lefty1)
- bmp7a (bone morphogenetic protein 7a)
- ndr2 (nodal-related 2)
- inhbb (inhibin subunit beta B)
- inha (inhibin subunit alpha)
- tgfb1b (transforming growth factor, beta 1b)
- vegfc (vascular endothelial growth factor c)
- lft2 (lefty2)
- bmp7b (bone morphogenetic protein 7b)
- gdf2 (growth differentiation factor 2)
- sbk3 (SH3 domain binding kinase family, member 3)
- ptpra (protein tyrosine phosphatase receptor type A)
- ppil4 (peptidylprolyl isomerase (cyclophilin)-like 4)
- gdf9 (growth differentiation factor 9)
- gdf7 (growth differentiation factor 7)
- mstna (myostatin a)
- gper1 (G protein-coupled estrogen receptor 1)
- bmp2a (bone morphogenetic protein 2a)
- gdf11 (growth differentiation factor 11)
- tgfb1a (transforming growth factor, beta 1a)
- pak2b (p21 protein (Cdc42/Rac)-activated kinase 2b)
- gdf3 (growth differentiation factor 3)
- fynb (FYN proto-oncogene, Src family tyrosine kinase b)
- rb1cc1 (RB1-inducible coiled-coil 1)
- gdf5 (growth differentiation factor 5)
- vegfd (vascular endothelial growth factor D)
- pak4 (p21 protein (Cdc42/Rac)-activated kinase 4)
- ppp2r5cb (protein phosphatase 2, regulatory subunit B', gamma b)
- si:ch211-171h4
- yes1 (YES proto-oncogene 1, Src family tyrosine kinase)

Gene set: spaw
